Set: GOBP_POSITIVE_REGULATION_OF_HUMORAL_IMMUNE_RESPONSE
Species: Homo sapiens
Database: MSigDB 2026.2.Hs, GO biological process
Description: positive regulation of humoral immune response
Exact source: GO:0002922

Members (21):
PHB1, CAMP, MIR520B, ACOD1, CCR7, CFHR5, TREM2, ZP4, IL1B, ZP3, CFHR1, C3, CFP, IL17A, KLK3, FCGR2B, CFHR2, MIR520E, PGC, CR1, IL17F
